WASF1
Homo sapiens, Harmonizome dataset Pathway Commons Protein-Protein Interactions

WAS protein family, member 1. The protein encoded by this gene, a member of the Wiskott-Aldrich syndrome protein (WASP)-family, plays a critical role downstream of Rac, a Rho-family small GTPase, in regulating the actin cytoskeleton required for membrane ruffling. It has been shown to associate with an actin nucleation core Arp2/3 complex while enhancing actin polymerization in vitro. Wiskott-Aldrich syndrome is a disease of the immune system, likely due to defects in regulation of actin cytoskeleton. Multiple alternatively spliced transcript variants encoding the same protein have been found for this gene. [provided by RefSeq, Jul 2008] (NCBI Entrez Gene Database, 8936)

Link: http://www.ncbi.nlm.nih.gov/gene/8936
Set type: interacting protein
Association: protein-protein associations from low-throughput or high-throughput protein-protein interaction data
Measurement: association by data aggregation

Genes (367):
MSH5, PELP1, NHERF2, CACNA1D, PIK3C2B, SHC1, PRKAR2A, CDK5, PSMD5, GNB2, LRRK2, PIP5K1B, FGF9, PIK3C2A, ZMYM2, CNP, VAV1, DNMBP, SSR4, RO60, FGFR3, CDK2, RPS2, EFNA1, CD19,
GNG2, PSTPIP1, KHSRP, PIK3R2, SORBS3, SPTLC1, ABI1, TYROBP, CRK, CCT5, SRGAP3, PSMC6, DIAPH1, LAT2, HNRNPR, SLC25A1, WDR5, GNG5, RPL23A, ATP2A2, PYCR1, PIK3C2G, PFKP, KLRC2, SYK,
ABI2, FGF16, YME1L1, NCLN, ACTG1, SLC25A11, CYFIP2, LRIG3, RPS11, NRG2, KLB, AIFM1, MYO1B, CD247, BAD, RPS14, KLRK1, PDGFRA, NLGN4X, NTPCR, FGF6, PCDH10, WAS, IGHA1, NRG3,
MYL6, IGLC2, FGF1, ABCE1, KPNB1, TXNDC9, UBE3C, AP2M1, PRPF6, NDUFB4, LDHA, HNRNPH3, MAGED2, INPP5J, NCF1, RPL11, RPS3, GRB2, DDX5, MCM3, TRAT1, PIK3CA, EREG, PGM3, PIP5K1A,
RPL24, FGF2, RPL12, ATP5F1A, SLC25A4, TUBA1A, LRRC47, EIF3L, ATP5PO, DPM3, GRAP2, RPS7, SLC25A6, FCGR1A, RPS3A, NUCLEOLIN, HSPB1, COX6C, CPSF6, ARPC3, TREM2, MAPK1, RPL14, PCDH8, PDGFA,
IGHG2, RPS4Y1, SLC25A5, PIP4K2A, SLFN5, CUX1, ACTA1, NCK1, ACTB, CCT3, CD3G, FCGR3A, COPG2, HSP90AA1, FGF18, PFN1, LCP2, PDGFRB, INPP5D, EGF, ARPC2, NUP107, ACLY, PCDHA6, GNG8,
NLGN1, FGF5, RPL19, GNG13, SORBS2, PIP5K1C, RAC1, CKAP5, RYK, RPS23, SRC, RPS5, RPS27, HK1, COQ8A, PTPN11, RPL10A, FGFR1OP2, THOC1, RPL13, PFN2, AXL, CD86, PIK3R3, DDX3X,
ABL1, ARPC4, IGHG4, RPL23, IGKV4-1, GNG11, PIK3CB, ZC3H15, FGF3, GNG7, ERBB4, NUP133, IGKC, SENP3, HACD3, IL2RG, GNG4, POLD1, JAK1, GNGT1, CEP43, KIT, FGF17, HLA-E, ERBB3,
HRAS, RPS16, SAMHD1, ACSL5, PTCD3, SFXN1, EEF2, GNG12, UBC, GNB1, CDC37, RBM39, SOS1, MYO1D, PYGB, IRS1, AP3B1, FGF8, BRK1, PCDH18, PCDH17, PIK3R5, MYO1C, MOGS, GAB2,
CDC42, LDHB, EEF1G, FGFR2, PIK3AP1, LAS1L, FRS2, FGFR1, CAMK2G, LCK, NAT1, COPE, PIK3R6, JAK3, CYFIP1, PTGS2, ACTR1B, DHX16, SF3B3, PIK3R1, DIS3, PKM, ARHGEF2, PIK3CG, KIF2A,
VEGFA, IL12A, LBR, ACTR2, IQGAP3, SF3B2, LRRFIP1, H2AC19, RPS20, RPS19, B2M, KITLG, HELLS, AFG3L2, PSMD2, GNB5, TOR1AIP1, NOMO2, TRIM24, IGHG1, GNAI1, IPO5, NRG1, CD80, SLC25A22,
SH2D2A, ESR1, DDB1, LAT, EGFR, IGLC3, FGF20, ALDH8A1, IGHG3, MYO18A, ARPC1B, GAB1, FGF23, IL2, FARSA, SMAP1, EPHA2, DNAJA1, RPS15A, IL2RB, KRAS, BTC, NRG4, PDGFB, TUBG1,
ARPC5, YWHAE, FGFR4, KLRD1, GNG3, MAPK3, FGF19, ROBO1, KDR, LDHAL6A, AP1G2, IL2RA, PCNA, RPS8, FGF10, PIP4K2B, GTF2I, HBEGF, MTHFD2, ACTR3, NHERF1, IRS2, BCR, FGF22, CALML5,
RPL3, VPS4A, WASL, PTEN, GNGT2, IGLC1, FGF4, GNB3, NUP160, CNTRL, TUFM, H2BC3, IGKV1-5, PRKACA, MYL1, GNB4, FCGR2A, NRAS, GNG10, MMS19, EFTUD2, TP53, INPPL1, WASF2, PIK3CD,
TRAP1, PTPN12, FGF7, IGLC6, KL, FYN, PSMD6, INPP5K, PHB1, RPLP0, PCDH19, CD28, MSH2, NCKAP1, ERBB2, RACK1, BAIAP2
